Organism: Caenorhabditis elegans
Source: Gene Ontology annotations
Aspect: biological process
Evidence codes: IDA direct assay; IGI genetic interaction; IMP mutant phenotype

Genes annotated directly (4):
- fat-5 (Delta(9)-fatty-acid desaturase fat-5): involved in, IGI with SGD:S000003023 PMID:10872837
- lipl-4 (Lipase lipl-4): involved in, IMP PMID:25554789
- fat-6 (Delta(9)-fatty-acid desaturase fat-6): involved in, IGI with SGD:S000003023 PMID:10872837
- let-767 (Very-long-chain 3-oxooacyl-coA reductase let-767): involved in, IDA PMID:18390550

GO term: long-chain fatty acid biosynthetic process
The chemical reactions and pathways resulting in the formation of a long-chain fatty acid. A long-chain fatty acid has an aliphatic tail containing 13 to 22 carbons.
Identifier: GO:0042759
Synonyms: long-chain fatty acid anabolism; long-chain fatty acid biosynthesis; long-chain fatty acid formation; long-chain fatty acid synthesis
Parent terms: is a long-chain fatty acid metabolic process; is a fatty acid biosynthetic process
